Relations of Homo sapiens FBXW4P1 in curated interaction databases, through Pathway Commons

FBXW4P1 interacts with SKP1 (BioGRID) [PMID 15070733].